Gene set: COL6A2
Species: Homo sapiens
Database: Enrichr library BioPlex 2017
Set type: proteins that physically interact with the named protein or belong to its complex
Resource: http://bioplex.hms.harvard.edu/

Genes (22):
- C1QTNF9 (C1q and TNF related 9)
- TAFA4 (TAFA chemokine like family member 4)
- COL9A1 (collagen type IX alpha 1 chain)
- XCL1 (X-C motif chemokine ligand 1)
- INSL5 (insulin like 5)
- LYZL1 (lysozyme like 1)
- COLGALT2 (collagen beta(1-O)galactosyltransferase 2)
- PTPRK (protein tyrosine phosphatase receptor type K)
- WNT10B (Wnt family member 10B)
- MMP9 (matrix metallopeptidase 9)
- CA10 (carbonic anhydrase 10 (inactive))
- DKKL1 (dickkopf like acrosomal protein 1)
- LYPD1 (LY6/PLAUR domain containing 1)
- MMP2 (matrix metallopeptidase 2)
- LYZL2 (lysozyme like 2)
- C1QTNF2 (C1q and TNF related 2)
- TAFA3 (TAFA chemokine like family member 3)
- DEFB121 (defensin beta 121)
- OBP2A (odorant binding protein 2A)
- PLA2G10 (phospholipase A2 group X)
- PLOD1 (procollagen-lysine,2-oxoglutarate 5-dioxygenase 1)
- SCGB1D4 (secretoglobin family 1D member 4)
